Phenotype: Dysmyelinating leukodystrophy
Organism: Homo sapiens
Source: Human Phenotype Ontology gene annotations
Identifier: HP:0006978
Parent terms: is a Leukodystrophy

Genes with this phenotype in their diseases (3):
- DARS2 (aspartyl-tRNA synthetase 2, mitochondrial): Leukoencephalopathy with brain stem and spinal cord involvement-high lactate syndrome (ORPHA:137898, frequent)
- FA2H (fatty acid 2-hydroxylase): hereditary spastic paraplegia 35 (OMIM:612319)
- SOX10 (SRY-box transcription factor 10): Peripheral demyelinating neuropathy-central dysmyelinating leukodystrophy-Waardenburg syndrome-Hirschsprung disease (ORPHA:163746, frequent); PCWH syndrome (OMIM:609136)
